GO term: transcription coregulator activity
Species: Schizosaccharomyces pombe
Database: Gene Ontology annotations
Description: A transcription regulator activity that modulates the transcription of specific gene sets via binding to a DNA-binding transcription factor at a specific genomic locus, either on its own or as part of a complex. Coregulators often act by altering chromatin structure and modifications. For example, one class of transcription coregulators modifies chromatin structure through covalent modification of histones. A second class remodels the conformation of chromatin in an ATP-dependent fashion. A third class modulates interactions of DNA-bound DNA-binding transcription factors with other transcription coregulators.
Identifier: GO:0003712
Synonyms: transcription cofactor activity; transcription coreceptor activity; transcriptional co-regulator
Parent terms: is a transcription regulator activity
Child terms with annotated genes: transcription coactivator activity (59); transcription corepressor activity (19)
Aspect: molecular function
Evidence codes: EXP inferred from experiment; IBA biological aspect of ancestor; IEA electronic annotation

Genes annotated directly (1):
- teb1 (Myb family telomere binding protein): enables, EXP (has input ams2) PMID:27901072

Genes annotated directly: enables, IEA (13):
med31, med1, med11, med13, rox3, med10, med7, med20, spt20, med6, srb8, med15, srb6

Genes annotated directly: enables, IBA (11):
ldb1, leo1, mga2, mst1, mst2, sfh1, snf5, spt3, srb7, toa1, whi5

Genes annotated directly: enables, IEA; IBA (6):
med18, med8, srb4, med14, pmc4, ifh1

Further genes annotated to more specific terms (54):
ada2 adn2 adn3 fra2 gcn5 grx4 hfi1 hif2 hip3 hos2 laf1 laf2 lsd2 mat1-Mc mbf1 med9 ngg1 nrm1 oxs1 phf2 php4 pmc3 pst1 pst2 pst3
rep1 rep2 set3 sgf11 sgf29 sgf73 sir2 snt1 SPOM_SPAC29B12.11C SPOM_SPBC16E9.15 spt7 spt8 srb10 srb11 ssn6 sub1 sus1 swc4 swd3 taf10 taf12 taf5 taf6 taf9 tra1
tup11 tup12 ubp8 yox1
